Relations of Homo sapiens DAPK3 in MSigDB transcription factor motif sets, through Pathway Commons

DAPK3 has its expression controlled by ATF3; POU2F1; SRF.